Organism: Candida albicans SC5314
Source: Gene Ontology annotations
Aspect: molecular function
Evidence codes: IBA biological aspect of ancestor; IEA electronic annotation; NAS non-traceable author statement

Genes annotated directly (2):
- FUM11 (fumarase): enables, NAS PMID:15387822; IBA
- FUM12 (Fum12p): enables, NAS PMID:15218092; IEA; IBA

GO term: fumarate hydratase activity
Catalysis of the reaction: (S)-malate = fumarate + H2O.
Identifier: GO:0004333
Parent terms: is a hydro-lyase activity
